# ARC92-Mediator complex

Organism: Homo sapiens
Source: Harmonizome dataset CORUM Protein Complexes
Set type: protein complex
Association: protein-protein complex associations from curated complexes
Measurement: association by literature curation

Genes (13):
MED16, MED23, MED25, MED1, MED7, MED6, MED17, MED14, MED12, MED13, MED26, MED15, CDK8

Link: http://mips.helmholtz-muenchen.de/genre/proj/corum/complexdetails.html?id=909
